Phenotype: Palmar hyperlinearity
Species: Homo sapiens
Database: Human Phenotype Ontology gene annotations
Description: Exaggerated skin markings (dermatoglyphics) on the palms of the hand.
Identifier: HP:0033252
Parent terms: is a Abnormal skin morphology of the palm

Genes with this phenotype in their diseases (7):
- ALOX12B (arachidonate 12-lipoxygenase, 12R type): autosomal recessive congenital ichthyosis 2 (OMIM:242100, 2/2)
- ALOXE3 (arachidonate epidermal lipoxygenase 3): autosomal recessive congenital ichthyosis 2 (OMIM:242100, 2/2); autosomal recessive congenital ichthyosis 3 (OMIM:606545, 1/3)
- CERS3 (ceramide synthase 3): autosomal recessive congenital ichthyosis 9 (OMIM:615023, 5/5)
- CYP4F22 (cytochrome P450 family 4 subfamily F member 22): autosomal recessive congenital ichthyosis 5 (OMIM:604777, 15/15)
- FLG (filaggrin): autosomal dominant ichthyosis vulgaris (OMIM:146700)
- KDF1 (keratinocyte differentiation factor 1): ectodermal dysplasia 12, hypohidrotic/hair/tooth/nail type (OMIM:617337, 6/6)
- STS (steroid sulfatase): recessive X-linked ichthyosis (OMIM:308100, 5/35)
